Organism: Drosophila melanogaster
Source: Gene Ontology annotations
Aspect: molecular function
Evidence codes: IDA direct assay

Genes annotated directly (1):
- ref(2)P (refractory to sigma P): enables, IDA (has input Atg8a; part of macroautophagy) PMID:25931115

Further genes annotated to more specific terms (4):
- BNIP3 (BNIP3)
- Rtnl1 (Reticulon-like1)
- atl (atlastin)
- Trp1 (Translocation protein 1)

GO term: autophagy cargo adaptor activity
The binding activity of a molecule that brings together a cargo, targeted for degradation via autophagy, to a phagophore.
Identifier: GO:0160247
Synonyms: autophagy adaptor activity; selective autophagy receptor activity
Parent terms: is a protein-macromolecule adaptor activity
Child terms with annotated genes: autophagosome-membrane adaptor activity (4)
